Organism: Mus musculus (genes given as human orthologs)
Source: Harmonizome dataset MPO Gene-Phenotype Associations
Set type: phenotype
Association: gene-phenotype associations from phenotyping studies of knockout mice
Measurement: association by various assays depending on phenotype

Genes (49):
- SERTAD2 (SERTA domain containing 2)
- ESRRA (estrogen related receptor alpha)
- PHF2 (PHD finger protein 2)
- HIF1AN (hypoxia inducible factor 1 subunit alpha inhibitor)
- NCOR2 (nuclear receptor corepressor 2)
- BSCL2 (BSCL2 lipid droplet biogenesis associated, seipin)
- SPART (spartin)
- BUB1B (BUB1 mitotic checkpoint serine/threonine kinase B)
- DLK1 (delta like non-canonical Notch ligand 1)
- NR2C2 (nuclear receptor subfamily 2 group C member 2)
- CRHR2 (corticotropin releasing hormone receptor 2)
- NCOA3 (nuclear receptor coactivator 3)
- OPA3 (outer mitochondrial membrane lipid metabolism regulator OPA3)
- SIK3 (SIK family kinase 3)
- PCK1 (phosphoenolpyruvate carboxykinase 1)
- SRA1 (steroid receptor RNA activator 1)
- CRTC3 (CREB regulated transcription coactivator 3)
- SAMD4A (sterile alpha motif domain containing 4A)
- TLR4 (toll like receptor 4)
- TRIB1 (tribbles pseudokinase 1)
- ITPRID2 (ITPR interacting domain containing 2)
- CCL13 (C-C motif chemokine ligand 13)
- RAPGEF3 (Rap guanine nucleotide exchange factor 3)
- AGT (angiotensinogen)
- DUSP1 (dual specificity phosphatase 1)
- CREBBP (CREB binding lysine acetyltransferase)
- MIR378A (microRNA 378a)
- TRPV1 (transient receptor potential cation channel subfamily V member 1)
- AGPAT2 (1-acylglycerol-3-phosphate O-acyltransferase 2)
- FGF21 (fibroblast growth factor 21)
- PPARG (peroxisome proliferator activated receptor gamma)
- NCOR1 (nuclear receptor corepressor 1)
- NR1H4 (nuclear receptor subfamily 1 group H member 4)
- NOS3 (nitric oxide synthase 3)
- RBL1 (RB transcriptional corepressor like 1)
- AGTR2 (angiotensin II receptor type 2)
- TGFB1 (transforming growth factor beta 1)
- EPG5 (ectopic P-granules 5 autophagy tethering factor)
- LGALS12 (galectin 12)
- WWTR1 (WW domain containing transcription regulator 1)
- CERS6 (ceramide synthase 6)
- MFSD2A (MFSD2 lysolipid transporter A, lysophospholipid)
- PLIN2 (perilipin 2)
- CNOT3 (CCR4-NOT transcription complex subunit 3)
- PLIN1 (perilipin 1)
- PGF (placental growth factor)
- ARRDC3 (arrestin domain containing 3)
- FTO (FTO alpha-ketoglutarate dependent dioxygenase)
- TLR2 (toll like receptor 2)

Gene set: decreased fat cell size
reduction in the size of fat-storing cells found mostly in the abdominal cavity and subcutaneous tissue of mammals (Mammalian Phenotype Ontology, MP_0009269)
Link: http://www.informatics.jax.org/searches/Phat.cgi?id=MP:0009269
